Organism: Homo sapiens
Source: Enrichr library lncHUB lncRNA Co-Expression
Set type: genes whose expression correlates most with the named gene across public RNA-seq samples
Resource: https://amp.pharm.mssm.edu/lnchub/

Genes (100):
ABLIM3, ACAD11, ADGRL4, AGBL3, ALPK2, ANGPT2, ANGPTL4, ANKRD33B, ANXA4, ARSB, ATP8B3, BCKDK, BICC1, BNIP3, BNIP3L, C19orf67, C5orf15, C5orf46, CD70, CDH6, CDK18, CES4A, CFAP96, COL23A1, COXFA4L2,
CP, CYREN, DAB2, DLL4, EGLN3, EHD2, ENPEP, ENPP3, ESM1, F8, FBXO16, FBXO17, FLT1, GAL3ST1, GALNT14, GLRX, GPR4, HILPDA, HPCAL1, HPS3, HSD3B7, IKBIP, INSIG2, KMO, KRABD3,
LOX, MAP3K7CL, MAP7D2, MTCP1, NNMT, NOL3, NPHP3-ACAD11, NR1H4, NR3C1, NRP1, OSMR, PF4V1, PFKP, PLIN2, PLOD2, PNCK, POFUT4, PREX2, RAB42, RBP5, RNASET2, SEC14L6, SEMA5B, SLC15A4, SLC16A3,
SLC28A1, SLC2A5, SLC37A4, SLC39A14, SLC5A9, SMPDL3A, SNX10, SOD2, SPAG4, SYNPO, TCN2, TFPI, TGFA, TGFBI, TLR3, TM4SF18, TMCC1, TMEM140, TMEM37, TNIP1, TRABD2B, UGT2A3, VCAM1, VKORC1, ZNF395

Set: LINC01426
